Gene list: detergents
Species: Homo sapiens
Database: Harmonizome dataset GeneRIF Biological Term Annotations
Set type: biological term
Association: gene-biological term associations from literature-supported statements describing functions of genes
Measurement: association by literature curation

Genes (7):
CNR1 SYNGR1 ABCB11 SLC2A1 CRYAA CRYBA1 OPRM1
